Compounds and their targets, DrugCentral
Organism: Homo sapiens
Each line gives the genes, then the name.

TNFSF13B (antibody binding; mechanism of action; cytokine) -> belimumab
TOP1 (inhibitor; mechanism of action; pIC50 6.561; enzyme) -> belotecan
TOP2A (enzyme) -> asulacrine
TOP2A (enzyme) -> carubicin
TOP2A (inhibitor; mechanism of action; enzyme) -> valrubicin
TOP2A (inhibitor; mechanism of action; enzyme) -> etoposide phosphate
TOP2A (pEC50 7.52; enzyme); TOP2B (pEC50 7.52; enzyme) -> ciprofloxacin
TOP2A (pIC50 5.82; enzyme); TOP1MT (pIC50 6.52; enzyme); TOP1 (pIC50 6.52; enzyme) -> intoplicine
TPH1 (inhibitor; mechanism of action; pIC50 7.796; enzyme) -> telotristat ethyl
TPO (inhibitor; mechanism of action; pIC50 5.57; enzyme); LPO (pIC50 4.93; enzyme) -> thiamazole
TRHR (agonist; mechanism of action; pKi 6.5; gpcr) -> taltirelin
TRHR (agonist; mechanism of action; pKi 7.7; gpcr) -> protirelin
TRPA1 (activator; pEC50 4.5; ion channel); TRPM8 (activator; mechanism of action; pEC50 4.6; ion channel) -> levomenthol
TRPA1 (activator; pEC50 4.6; ion channel) -> dibutylphthalate
TRPA1 (blocker; mechanism of action; pIC50 4.041; ion channel) -> metamizole
TRPA1 (blocker; mechanism of action; pIC50 4.481; ion channel) -> propyphenazone
TRPA1 (pEC50 5.22; ion channel) -> thymol
TRPV1 (opener; mechanism of action; pEC50 7.71; ion channel) -> zucapsaicin
TRPV1 (pIC50 6.4; ion channel); LRAT (pIC50 4.83; enzyme); MEN1 (pKd 4.81; unclassified) -> framycetin
TRPV1 (pIC50 6.4; ion channel); LRAT (pIC50 4.83; enzyme); MEN1 (pKd 4.81; unclassified) -> neomycin
TSHR (agonist; mechanism of action; gpcr) -> thyrotropin alfa
TSPO (pKi 9.3; transporter); ABCB11 (pIC50 5.04; transporter); GABRA1 (partial agonist; mechanism of action; ion channel) -> alpidem
TTR (antisense inhibitor; mechanism of action; rna) -> patisiran
TTR (antisense inhibitor; mechanism of action; rna) -> inotersen 
TTR (pKd 5.92; secreted); MAPK1 (pIC50 5.227; kinase); PTGS2 (inhibitor; mechanism of action; enzyme) -> aceclofenac
TYMP (inhibitor; mechanism of action; pIC50 7.699; enzyme) -> tipiracil
TYMS (enzyme) -> doxifluridine
TYMS (enzyme) -> levomefolic acid
TYMS (inhibitor; mechanism of action; enzyme) -> capecitabine
TYMS (inhibitor; mechanism of action; enzyme) -> floxuridine
TYMS (inhibitor; mechanism of action; enzyme); ABCC5 (transporter); ABCC11 (transporter) -> fluorouracil
TYMS (pKi 4.071; enzyme); DHFR (pKi 5.63; enzyme) -> leucovorin
TYMS (pKi 4.4; enzyme) -> folic acid
TYMS (pKi 5.92; enzyme) -> phenolphthalein
TYR (inhibitor; mechanism of action; enzyme) -> mequinol
TYR (inhibitor; mechanism of action; enzyme) -> avobenzone
TYR (pIC50 4.52; enzyme) -> arbutin
TYR (pIC50 5.13; enzyme); DAO (pIC50 5.7; enzyme) -> kojic acid
UGCG (inhibitor; mechanism of action; pIC50 6.827; enzyme) -> eliglustat
UMPS (inhibitor; mechanism of action; enzyme) -> oteracil
